Organism: Aspergillus nidulans FGSC A4
Source: Gene Ontology annotations
Aspect: molecular function
Evidence codes: IBA biological aspect of ancestor; IEA electronic annotation; ISS sequence or structural similarity

Genes annotated directly (4):
- ANIA_04981 (protein pchA): enables, IEA
- ANIA_09424 (cyclin-dependent protein kinase regulatory subunit CKS1): enables, IEA
- ANIA_10640 (putative cyclin): enables, IEA
- phoB (protein pho80): enables, IBA; ISS PMID:15247298

Genes annotated directly: enables, IBA (7):
- ANIA_10741 (putative cyclin-dependent protein kinase complex component)
- ANIA_04984 (putative cyclin-like protein (Clg1))
- ANIA_03755 (putative cyclin-dependent protein kinase complex component)
- ANIA_02137 (cyclin family protein)
- ANIA_00453 (protein pclA)
- ANIA_01096 (protein clgA)
- ANIA_06312 (CTD kinase subunit gamma)

Genes annotated directly: enables, IBA; IEA (5):
ANIA_02211, ANIA_03795, ANIA_07719, nimE, ssn8

GO term: cyclin-dependent protein serine/threonine kinase regulator activity
Modulates the activity of a cyclin-dependent protein serine/threonine kinase, enzymes of the protein kinase family that are regulated through association with cyclins and other proteins.
Identifier: GO:0016538
Parent terms: is a cyclin-dependent protein kinase regulator activity
Child terms with annotated genes: cyclin-dependent protein serine/threonine kinase activator activity (3)
